decreased chromatin binding at centromere central core
Schizosaccharomyces pombe, PomBase single-locus phenotype annotations

A molecular function phenotype in which occurrence of chromatin binding by a gene product (usually a protein) at the central core of the centromeric regions is decreased.

Identifier: FYPO:0004984
Synonyms: reduced chromatin binding at centromere central core
Parent terms: is a decreased chromatin binding

Genes whose perturbation gives this phenotype (2):
- hrp1 (CENP-A chaperone, CHD family Hrp1): hrp1delta (deletion, Chromatin immunoprecipitation experiment) PMID:15908586
- chp2 (heterochromatin (HP1) family chromodomain protein Chp2): chp2-H5A+CSD2A (amino_acid_mutation, Not assayed or wild type, Chromatin immunoprecipitation experiment) PMID:37400983
